Relations of Homo sapiens GYPB in curated interaction databases, through Pathway Commons

GYPB interacts with ARFGEF2 (IntAct/BioGRID) [PMID 28514442, 33961781]; ARL6IP5 (IntAct/BioGRID) [PMID 28514442, 33961781]; ASPHD2 (IntAct/BioGRID) [PMID 28514442, 33961781]; ATR (IntAct/BioGRID) [PMID 28514442, 33961781]; BZW1 (IntAct/BioGRID) [PMID 28514442, 33961781]; BZW2 (IntAct/BioGRID) [PMID 28514442, 33961781]; COG1 (BioGRID) [PMID 33961781]; COG4 (BioGRID) [PMID 33961781]; CPLX1 (IntAct/BioGRID) [PMID 28514442, 33961781]; DHRS7B (IntAct/BioGRID) [PMID 28514442]; DNM2 (IntAct/BioGRID) [PMID 28514442, 33961781]; DNM3 (IntAct/BioGRID) [PMID 28514442, 33961781]; EBP (IntAct/BioGRID) [PMID 28514442]; EHD4 (IntAct) [PMID 31585087]; EIF2B1 (IntAct/BioGRID) [PMID 28514442, 33961781]; EIF2B2 (IntAct/BioGRID) [PMID 28514442, 33961781]; EIF2B3 (IntAct/BioGRID) [PMID 28514442, 33961781]; EIF2B4 (IntAct/BioGRID) [PMID 28514442, 33961781]; EIF2B5 (IntAct/BioGRID) [PMID 28514442, 33961781]; ERCC4 (IntAct/BioGRID) [PMID 28514442, 33961781]; ESRRA (IntAct/BioGRID) [PMID 28514442, 33961781]; FANCG (IntAct/BioGRID) [PMID 28514442, 33961781]; FLVCR1 (IntAct/BioGRID) [PMID 28514442, 33961781]; HEATR3 (IntAct/BioGRID) [PMID 28514442, 33961781]; HSD17B13 (IntAct/BioGRID) [PMID 32296183].
GYPB interacts with IP6K1 (IntAct/BioGRID) [PMID 28514442, 33961781]; LPCAT3 (IntAct/BioGRID) [PMID 28514442, 33961781]; LRBA (IntAct/BioGRID) [PMID 28514442, 33961781]; LRRC8A (IntAct/BioGRID) [PMID 28514442, 33961781]; MAD2L2 (IntAct/BioGRID) [PMID 28514442, 33961781]; METTL15 (IntAct/BioGRID) [PMID 28514442, 33961781]; MPO (IntAct) [PMID 26714302]; PDS5A (IntAct/BioGRID) [PMID 28514442, 33961781]; PDS5B (IntAct/BioGRID) [PMID 28514442, 33961781]; PGM1 (IntAct) [PMID 31585087]; PRP4K (IntAct) [PMID 31585087]; PWP2 (IntAct/BioGRID) [PMID 28514442, 33961781]; RANBP17 (IntAct/BioGRID) [PMID 28514442, 33961781]; RANBP6 (IntAct/BioGRID) [PMID 28514442, 33961781]; REEP4 (IntAct/BioGRID) [PMID 32296183]; RHAG (HPRD) [PMID 8563755]; RTN1 (IntAct/BioGRID) [PMID 28514442, 33961781]; RTN2 (IntAct/BioGRID) [PMID 28514442, 33961781]; S1PR3 (IntAct/BioGRID) [PMID 32296183]; SEC62 (IntAct/BioGRID) [PMID 28514442, 33961781]; SHCBP1 (IntAct/BioGRID) [PMID 28514442, 33961781]; SLC39A10 (IntAct/BioGRID) [PMID 28514442, 33961781]; SMYD4 (IntAct/BioGRID) [PMID 28514442, 33961781]; STAG2 (IntAct/BioGRID) [PMID 28514442, 33961781]; STX3 (IntAct/BioGRID) [PMID 28514442].
GYPB interacts with TCAF2 (IntAct/BioGRID) [PMID 28514442, 33961781]; TFB2M (BioGRID) [PMID 33961781]; TNPO2 (IntAct/BioGRID) [PMID 28514442, 33961781]; TSPAN15 (IntAct/BioGRID) [PMID 28514442, 33961781]; TTYH3 (IntAct/BioGRID) [PMID 28514442]; TUBGCP3 (IntAct/BioGRID) [PMID 28514442, 33961781]; UBE4A (IntAct/BioGRID) [PMID 28514442, 33961781]; UBQLN1 (IntAct/BioGRID) [PMID 25416956, 25910212]; UTP20 (IntAct/BioGRID) [PMID 28514442, 33961781].